Golgi stack (GO:0005795)
Danio rerio, FishEnrichr library GO Cellular Component 2018

Set type: genes annotated to a Gene Ontology cellular component

Genes (10):
- golph3
- golph3l (golgi phosphoprotein 3 like)
- uso1 (USO1 vesicle transport factor)
- vrk1 (VRK serine/threonine kinase 1)
- nsfa (N-ethylmaleimide-sensitive factor a)
- golga7 (golgin A7)
- golga5 (golgin A5)
- si:dkey-27b3
- marchf4a (membrane-associated ring finger (C3HC4) 4a)
- nsfb (N-ethylmaleimide-sensitive factor b)
